# nucleoside triphosphate catabolic process

Organism: Aspergillus nidulans FGSC A4
Source: Gene Ontology annotations
Aspect: biological process
Evidence codes: IEA electronic annotation

The chemical reactions and pathways resulting in the breakdown of a nucleoside triphosphate, a compound consisting of a nucleobase linked to a deoxyribose or ribose sugar esterified with triphosphate on the sugar.

Genes annotated directly (2):
- ANIA_03964 (non-canonical purine NTP pyrophosphatase): involved in, IEA
- AN8861: involved in, IEA

Identifier: GO:0009143
Synonyms: nucleoside triphosphate breakdown; nucleoside triphosphate catabolism; nucleoside triphosphate degradation
Parent terms: is a catabolic process; is a nucleoside triphosphate metabolic process
